Organism: Caenorhabditis elegans
Source: WormEnrichr library GO Biological Process 2018
Set type: genes annotated to a Gene Ontology biological process

Genes (13):
- apc-11 (Anaphase-promoting complex subunit 11)
- C06A8.6 (U2A'/phosphoprotein 32 family A C-terminal domain-containing protein)
- cul-2 (Cullin-2)
- cyb-3 (G2/mitotic-specific cyclin-B3)
- elc-1 (Elongin-C)
- emb-30 (Abnormal embryogenesis protein 30)
- etc-1 (E3 ubiquitin-protein ligase etc-1)
- gfi-3 (Protein gfi-3)
- nish-1 (PX domain-containing protein)
- rbx-1 (RING-box protein 1)
- sds-22 (Protein phosphatase 1 regulatory subunit SDS22 homolog)
- such-1 (Suppressor of spindle checkpoint defect 1)
- zyg-11 (Early embryogenesis protein zyg-11)

Gene set: positive regulation of metaphase/anaphase transition of cell cycle (GO:1902101)
